Curated Gene Ontology annotations of one organism
Evidence codes: EXP inferred from experiment

D-lactate dehydrogenase activity (molecular function, GO:0047809)
- CL2_23160 (D-lactate dehydrogenase): enables, EXP PMID:34555022

Organism: Anaerostipes hadrus
